junctional epidermolysis bullosa non-Herlitz type
Homo sapiens, Rat Genome Database disease ontology annotations

A junctional epidermolysis bullosa characterized by skin and mucosal blistering, nail dystrophy or nail absence and enamel hypoplasia and that has material basis in homozygous or compound heterozygous mutation in several genes including COL17A1, ITGB4 and the 3 genes that encode the subunits of laminin-5: LAMA3, LAMB3, and LAMC2. The non-Herlitz type is less severe than the related Herlitz type of junctional epidermolysis bullosa.

Identifier: DOID:0060738
Synonyms: epidermolysis bullosa junctionalis, Disentis type; epidermolysis bullosa junctionalis, non-Herlitz type; epidermolysis bullosa junctionalis, severe nonlethal; generalized junctional epidermolysis bullosa, non-Herlitz type; JEB-nH gen; JEN-nH
Parent terms: is a autosomal recessive disease; is a junctional epidermolysis bullosa
Child terms with annotated genes: Junctional Epidermolysis Bullosa 4, Intermediate (1); Junctional Epidermolysis Bullosa 1A, Intermediate (4); Junctional Epidermolysis Bullosa 2A, Intermediate (1); Junctional Epidermolysis Bullosa 3A, Intermediate (1); Junctional Epidermolysis Bullosa 5A, Intermediate (1)
Evidence codes: EXP inferred from experiment; IAGP association of genotype and phenotype; ISS sequence or structural similarity

Genes annotated directly (5):
- COL17A1 (collagen type XVII alpha 1 chain): EXP from CTD PMID:24550734; IAGP from ClinVar; IAGP from ClinVar PMID:12813757; 7 more
- ITGB4 (integrin subunit beta 4): ISS from MouseDO
- LAMA3 (laminin subunit alpha 3): IAGP from ClinVar PMID:10366601; IAGP from ClinVar PMID:25741868; ISS from MouseDO
- LAMB3 (laminin subunit beta 3): EXP from CTD; IAGP from ClinVar; IAGP from ClinVar PMID:10577906; 6 more
- LAMC2 (laminin subunit gamma 2): EXP from CTD PMID:24550734; IAGP from ClinVar PMID:25741868; ISS from MouseDO
